GO term: podosome
Species: Rattus norvegicus
Database: Gene Ontology annotations
Description: An actin-rich adhesion structure characterized by formation upon cell substrate contact and localization at the substrate-attached part of the cell, contain an F-actin-rich core surrounded by a ring structure containing proteins such as vinculin and talin, and have a diameter of 0.5 mm.
Identifier: GO:0002102
Parent terms: is a actin-based cell projection
Child terms with annotated genes: podosome core (3); podosome ring (2)
Aspect: cellular component
Evidence codes: IBA biological aspect of ancestor; IDA direct assay; IEA electronic annotation; ISO sequence orthology; ISS sequence or structural similarity

Genes annotated directly (9):
- Actb (actin, beta): located in, IDA PMID:17111031
- Actr3 (actin related protein 3): located in, IDA PMID:15093736; IDA PMID:17224451
- Asap1 (ArfGAP with SH3 domain, ankyrin repeat and PH domain 1): is active in, IBA | located in, ISO
- Bin2 (bridging integrator 2): is active in, IBA | located in, ISS; ISO
- Ccn5 (cellular communication network factor 5): located in, IDA PMID:24488697
- Cd2ap (CD2-associated protein): is active in, ISO
- Fscn1 (fascin actin-bundling protein 1): located in, ISS; ISO
- Palld (palladin, cytoskeletal associated protein): located in, IDA PMID:16868024; IEA
- Sh3pxd2a (SH3 and PX domains 2A): located in, IDA PMID:19540230; IEA; ISO

Genes annotated directly: located in, ISO (9):
Arhgef2, Fermt3, Flna, Mapk8, Spata13, Src, Tns3, Tpm3, Tpm4

Genes annotated directly: located in, IEA; ISO (12):
- Vcam1 (vascular cell adhesion molecule 1)
- Dock5 (dedicator of cytokinesis 5)
- Phldb2 (pleckstrin homology-like domain, family B, member 2)
- Cttn (cortactin)
- Kif9 (kinesin family member 9)
- Adam8 (ADAM metallopeptidase domain 8)
- Lpxn (leupaxin)
- Arap1 (ArfGAP with RhoGAP domain, ankyrin repeat and PH domain 1)
- Flii (FLII, actin remodeling protein)
- Sh3pxd2b (SH3 and PX domains 2B)
- Vcl (vinculin)
- Ptpn12 (protein tyrosine phosphatase, non-receptor type 12)

Genes annotated directly: located in, IEA (10):
- LOC100359916 (heterogeneous nuclear ribonucleoprotein K-like)
- Afap1l1 (actin filament associated protein 1-like 1)
- Dnm2 (dynamin 2)
- Nos1ap (nitric oxide synthase 1 adaptor protein)
- Hnrnpk (heterogeneous nuclear ribonucleoprotein K)
- Sh3gl1 (SH3 domain containing GRB2 like 1, endophilin A2)
- Scin (scinderin)
- Svil (supervillin)
- C13h1orf226 (similar to human chromosome 1 open reading frame 226)
- Wdr1 (WD repeat domain 1)

Genes annotated directly: located in, ISS; IEA; ISO (4):
Amotl2, Dbnl, Erc1, Plec

Further genes annotated to more specific terms (2):
- Actr2 (actin related protein 2)
- Arpc2 (actin related protein 2/3 complex, subunit 2)
